Gene set: PMC1570137-1471-2377-6-32.nxml--Gene Name Associated polyQ Disease CAA CAG Tract Length Of Smallest Disease-Cuasing Allele A TSHZ1
Species: Homo sapiens
Database: Enrichr library Rummagene transcription factors
Study: PMC1570137
Set type: gene sets mined from supplementary tables of open-access papers
Resource: https://rummagene.com/

Genes (48):
PHLDA1, ARID1B, PAXIP1, POU3F2, MAMLD1, NUMBL, RUNX2, PRDM10, SATB1, EP400, NCOA3, BMP2K, ZMYND8, NCOR2, ZNF384, CELF3, IRF2BPL, KCNN3, TNRC6B, ST6GALNAC5, TNRC6A, ARID3B, CIZ1, PHC1, CHERP,
NCOA6, DCP1B, MINK1, MED12, MN1, ASCL1, CREBBP, FOXP2, SOCS7, BRD4, VEZF1, NFAT5, MAML2, USF3, THAP11, MEF2A, MAGI1, TNS1, SMARCA2, RAI1, POLG, POU6F2, TFEB
